Organism: Sus scrofa
Source: Gene Ontology annotations
Aspect: biological process
Evidence codes: IBA biological aspect of ancestor; IEA electronic annotation

Genes annotated directly (2):
- GATA3 (GATA binding protein 3): involved in, IEA
- TBX21 (T-box transcription factor 21): involved in, IBA; IEA

Further genes annotated to more specific terms (28):
A0A8W4FHP1 ARTN CADM1 CCL26 CCL3L1 CCR2 CCR6 CH25H CKLF CXCL11 CXCL16 CYP7B1 F11R FUT4 GAS6 GPR15 GPR15LG GPR183 GPR25 HSD3B7 ITGAL LOC102166402 MSMP MSN S1PR1
SLC12A2 WNK1 XCL1

GO term: lymphocyte migration
The movement of a lymphocyte within or between different tissues and organs of the body.
Identifier: GO:0072676
Parent terms: is a mononuclear cell migration
Child terms with annotated genes: lymphocyte chemotaxis (16); T cell migration (16); lymphocyte migration into lymphoid organs (5)
